GOBP_MITOTIC_SPINDLE_ORGANIZATION
Homo sapiens, MSigDB 2026.2.Hs, GO biological process

mitotic spindle organization

Exact source: GO:0007052

Members (140):
AAAS, ABRAXAS1, ABRAXAS2, AFG2B, ANKRD53, ARHGEF10, AURKA, AURKB, AURKC, BCCIP, BIRC5, BORA, CCDC61, CCDC66, CCNB1, CCSAP, CDCA8, CDKL5, CENPE, CENPH, CEP126, CEP192, CEP57, CEP57L1, CEP97,
CFAP100, CHEK2, CHMP1A, CHMP1B, CHMP2A, CHMP2B, CHMP3, CHMP4A, CHMP4B, CHMP4BP1, CHMP4C, CHMP5, CHMP6, CHMP7, CKAP5, CLASP1, CLASP2, CLTA, CLTB, CLTC, CPAP, DCTN1, DCTN2, DCTN6, DLGAP5,
DRG1, DYNC1H1, EFHC1, EML1, EML3, FAM110A, FLNA, FSD1, GNAI1, GOLGA2, GPSM2, HNRNPU, HSPA1A, HSPA1B, ILK, INCENP, INTS13, KANSL1, KANSL3, KIF11, KIF15, KIF23, KIF2A, KIF3B, KIF4A,
KIF4B, KIFC1, KPNB1, LSM14A, MAP10, MAP1S, MAP4, MAP9, MISP, MZT1, NAT9, NDC80, NEK6, NUDC, NUF2, NUMA1, NUP62, PARP3, PCNT, PIBF1, PLK1, PLK2, PLK3, PLK5, PRC1,
PRICKLE1, PSRC1, PTPA, RAB11A, RACGAP1, RAE1, RAN, RANGRF, RCC1, RHOA, RIPOR2, RMDN1, SASS6, SBDS, SMC1A, SMC3, SPAST, SPC25, SPICE1, STAG1, STAG2, STIL, STMN1, SUN2, TACC1,
TACC2, TACC3, TBCE, TNKS, TPR, TPX2, TTK, TUBG1, TUBG2, UHRF1, VCP, VPS4B, WDR62, WRAP73, ZNF207
